Organism: Homo sapiens
Source: ChEA3 tissue library, lymphatic
Content: genes co-expressed with the factor in samples of this tissue

Co-expressed genes (300):
KLHL3, ITGB3, ZNF792, POFUT4, TLL1, CEP68, CTC-470E21.1, TCP11L2, DOCK9, SERAC1, ABHD17B, GNS, SCARF1, PTCHD4, KCTD20, SNTB2, ATP11C, TMOD2, DENND11, KLHL24, CRISP2, RP11-731D1.3, MID2, RNF152, ADD3,
PHACTR2, KBTBD11, GNAT3, RAPGEF2, HERC1, SNRPBP1, HTR7P1, MMRN1, UNGP3, BMP2, ATP5PDP3, RPL12P24, IPO11, SEC22C, AC013286.1, RELN, PKHD1L1, PARD6G, YPEL2, TNFRSF11A, RP11-477L16.2, RP11-861L17.2, TRPC6, PIK3CA, CACUL1,
NBAS, BTBD7, FLT4, HIPK3, RP11-179D22.1, VWF, KLHL11, UBR3, RP11-162P23.2, AL137164.1, FRYL, CTB-159G17.4, NR1D2, TRIM23, PPEF2, FABP5P4, LMBR1, HECTD1, PDCL, RBM17P2, PIEZO2, CARD6, ARL4A, RP11-390P2.2, RAB43P1,
RELL1, UBE2CP3, FZD9, VPS26C, TEK, EPHB4, ZBTB39, TMEM204, CYP2AC1P, CNST, RP1-85D24.1, SPTBN1, AC005086.3, FZD6, RP11-45H22.2, CDS2, ZNF124, RPL17P17, PJA2, GIMAP8, CNTNAP3, TTC33, FZD4, TSPAN12, MTR,
GALNT18, GJA1, GCOM1, PTPRE, ST6GALNAC3, SNRPGP12, PROX1, AKT3, SULT1C4, PPFIBP1, CTNNB1, RP11-43P8.2, ANKRD30BL, NFIB, STON2, PTGFRN, SH3BGRL2, RPL35AP22, UTRN, RPL34P21, EDNRB, TIE1, MYH10, RYK, RP11-274E6.1,
ZBTB34, MEGF6, SOCS5, RP11-554D15.2, ANO2, LRRC1, KCNIP1, SHE, FBXO30, ZNF627, RP11-235P11.1, ZNF805, AFAP1L1, LIN7C, RPS14P8, GRIK1, USP31, RP11-108M11.3, TFPI, BX842568.4, GARRE1, RP11-428O23.1, MOV10L1, CYP51A1P3, EIF1AD,
RP11-419L20.2, GMCL1P2, KLHL4, RP11-745A24.1, PANK3, RP11-293K19.1, LYPD6, FNDC3A, MFAP3, YAP1P2, YES1, RP11-64K10.1, CH17-296N19.1, RP4-630J13.1, CYCSP26, BLZF2P, HEY1, LYVE1, SH3TC2, RP11-386M24.5, USP13, KIAA0513, HSBP1P1, EFNA5, RP11-731D1.1,
IL6ST, HERC2P3, ZSWIM1, CYP26C1, STOX2, RP11-345I18.1, AC006499.6, SLURP1, CH17-8C20.4, DLL4, ANKRD50, RP11-21G15.1, TBC1D8, RMND5A, SMAD9, SDHCP1, FAM174B, RP11-299L17.1, SLC71A1, ZBED6, FBXO34, CAPN7, RP5-1166A24.1, TAL1, DDI1,
TOPORS, RP11-592H6.3, RP5-972B16.2, MTMR12, RP11-51L5.4, RP11-17G11.1, ZBTB10, GXYLT1P3, MPDZ, RP11-125F14.2, CRK, FAM171B, RLIM, SPHK1, RP11-1060J15.5, DESI2, ARPP19, ZFX, RP11-211A18.1, LRCH2, THBS1, NDUFA3P1, KIDINS220, FNIP1, MRC1,
AC109631.1, FAT4, ATL3, FBXO39, RP11-1029M24.4, PLSCR4, RNF38, SESTD1, SLC30A6, CASP12, EXOC4, NALCN, SAMD8, AC090094.1, RP1-106C24.1, ZYG11B, SUMF1, RPL36P20, DNAJC13, LAMA4, PAFAH1B2, AC008264.4, NOX4, MSMP, DGKH,
PDE8A, ZNF518B, CR769776.3, SLC38A2, RPL29P32, AC074338.5, TFF3, ARHGAP29, KCTD12, NDUFB4P2, TMEM245, NUTF2P5, ABCA4, RP11-9G10.1, RP11-234P3.2, RB1CC1, ZNF286A, TCF4, ATF6, AEBP2, RNF133, RPL39P6, SLC35F5, TMEM184C, KLHL20,
SOS2, NCKAP1, MRPS21P7, RP11-356I18.1, ENTPD7, LRP6, PREX2, SLC1A6, XPO4, KLHDC2, GCNT2P1, CADPS2, STUM, CNTNAP3P2, BNIP3L, PLPP2, ASB7, TXNDC5, RP11-463D19.2, RC3H2, RP11-395G17.1, SMAD4, NECTIN3, AC104650.1, ARHGEF12

Transcription factor: HBP1 (HMG-box transcription factor 1)
